alkanesulfonate binding
Escherichia coli K-12, Gene Ontology annotations

Binding to alkanesulfonates, the anion of alkanesulfonic acids, sulfonic acid derivatives containing an aliphatic hydrocarbon group.

Identifier: GO:0043210
Parent terms: is a anion binding; is a organic acid binding; is a sulfur compound binding
Aspect: molecular function
Evidence codes: NAS non-traceable author statement

Complexes and other annotated entities (1):
- Aliphatic sulfonate ABC transporter complex: enables, NAS PMID:10781534
